Chronic rhinitis
Homo sapiens, Enrichr library DisGeNET

Set type: genes associated with a disease
Resource: https://www.disgenet.org

Genes (15):
- CLCN7 (Cl-/H+ antiporter 7)
- NOS2 (nitric oxide synthase 2)
- DRC4 (dynein regulatory complex subunit 4)
- RSPH9 (radial spoke head component 9)
- DNAI1 (dynein axonemal intermediate chain 1)
- RSPH4A (radial spoke head component 4A)
- SNX10 (sorting nexin 10)
- TNFSF11 (TNF superfamily member 11)
- TCIRG1 (T cell immune regulator 1, ATPase H+ transporting V0 subunit a3)
- DNAI2 (dynein axonemal intermediate chain 2)
- ODAD4 (outer dynein arm docking complex subunit 4)
- DNAAF19 (dynein axonemal assembly factor 19)
- NOS1 (nitric oxide synthase 1)
- IFNG (interferon gamma)
- DNAL1 (dynein axonemal light chain 1)
